Set: isthmic liminal part of the periaqueductal gray
Species: Mus musculus
Database: Enrichr library Allen Brain Atlas
Set type: genes expressed above or below the brain average in a brain structure
Resource: http://www.brain-map.org/

Up-regulated or higher (301):
Abat, Abcb10, Acaca, Adh4, Aff4, Agpat4, Agr3, Aida, Ak7, Amigo2, Ampd2, Ankrd24, Arhgap5, Arhgef15, As3mt, Asb4, Asl, Ate1, Baiap3, Batf, Bscl2, C12ORF43, C19ORF40, C19ORF44, C1ORF189,
C20ORF96, C2ORF40, C8g, C9ORF117, Ca9, Cacna2d2, Calcr, Capsl, Carmil3, Casp9, Catsperg2, Cbfb, Cbln3, Cbln4, Ccdc17, Ccdc180, Ccdc78, Ccl28, Ccndbp1, Cct4, Cd46, Cd83, Cdc7, Cdh22, Cdh23,
Cdhr4, Cdyl2, Cfap100, Cgref1, Chaf1b, Chat, Chrna5, Chst8, Clcn5, Clcnkb, Cldn7, Cntln, Col1a2, Corin, Crip3, Crybb2, Csta1, Cthrc1, Cubn, Cul4b, Cxcl2, Cygb, D2hgdh, Dach1, Dand5,
Ddc, Dgcr2, Dgkq, Disp1, Dlec1, Dll1, Dnai3, Dnhd1, Dnpep, Donson, Drc11, Ebf4, Ece2, Eef1e1, Egflam, Eml2, En1, Enkur, Esr2, Exd1, Fam120c, Fam149a, Fam184a, Fam47c, Fen1,
Fgfr1, Foxj1, Frmpd2, Ftmt, Fxyd6, G6pc3, Gabrq, Gad2, Gata3, Gch1, Ghdc, Gjd3, Glra2, Gnai2, Got1l1, Gpc5, Gpr101, Grb10, Grem2, Gsto2, Gtf2e1, Gtpbp4, Gyg1, Haus4, Hcrtr1,
Hdac6, Heca, Hexim2, Hfm1, Hmgcll1, Hpf1, Hs6st2, Hsf5, Hspe1, Htr1a, Htr1b, Ibsp, Icmt, Il1r1, Invs, Irx4, Itga8, Itgad, Kcnk7, KIAA1024L, Klhl14, Krtdap, Lamp3, Lhx1, Lhx4,
Lims2, Lipt1, Lpcat1, Lpin1, Lrrc36, Lrrc43, Lrrc46, Lrrtm2, Lztfl1, Mafk, Mageb5, Maoa, Maob, Map3k2, Map3k8, Mapk15, Ebf3, Mastl, Mmp27, Mvk, Mybph, Nbr1, Ndufa6, Nenf, Nol7,
Nova1, Npff, Nsmaf, Nt5c1a, Odad1, Odad2, Odf4, Oprl1, Pafah1b3, Panx1, Paqr6, Pax5, Pcdhac1, Pcdhac2, Pcdhb16, Pcdhgc4, Pcsk6, Pdcl2, Peg10, Pgm1, Pgrmc2, Phb1, Pik3c2a, Pkia, Plce1,
Plcxd3, Pmvk, Pnoc, Podxl2, Poglut1, Polr2m, Ppil6, Ppl, Prkra, Prmt2, Psme1, Psme2, Ptger2, Ptov1, Ptpn11, Tns1, Rab34, Rab9b, Ralyl, Rcan3, Rdm1, Rgs2, Rimklb, Rit2, Rnh1,
Rpl12, Rpl37a, Rps11, Rps17, Rps28, Rps8, Rrm2b, Rwdd2a, S100a10, Saxo4, Sc5d, Scg2, Setd4, Sfxn1, Sh2d7, Shkbp1, Shmt2, Slc10a4, Slc17a8, Slc18a2, Slc22a3, Slc35e4, Slc5a7, Slc6a2, Slc6a4,
Slc9a6, Smad9, Sncg, Sod1, Spag16, Spag6, Spata18, Stard13, Ston2, Stx3, Styxl2, Tbc1d9b, Tekt1, Timm17b, Tm2d3, Tm4sf1, Tmco1, Tmem176b, Tmem192, Tmem212, Tmem67, Tmx1, Tph2, Trappc4, Trim36,
Trim66, Tspan6, Tsr2, Ttc12, Ttc16, Ttc21a, Ttll8, Tubgcp3, Uap1l1, Ube2v2, Ubfd1, Ubqln2, Ubxn10, Uck1, Ugt2a2, Usp39, Vat1, Vwa3a, Wdpcp, Wnt2, Wwp2, Zcchc12, Zcwpw1, Zfp182, ZNF358,
ZNF773

Down-regulated or lower (300):
Abca12, Acmsd, Acvr1c, Adam21, Adi1, Adm, Alpi, Ankrd2, Ankrd22, Anxa13, Aoc3, Apof, Arf6, Arhgap10, Arhgap22, Arhgap30, Armc5, Atg10, Atp10b, Atp6v0a4, Axin2, Baiap2l1, Bcl2l10, Bcl7c, Bspry,
C11ORF24, C14ORF39, C14ORF79, C19ORF25, C1qtnf7, C2, C5ORF28, C5ORF30, C6ORF15, C9ORF152, Cabp2, Card11, Carm1, Ccdc14, Cchcr1, Ccl22, Ccn2, Ccr5, Ccrl2, Ccs, Cd5, Cd96, Cdk19, Cep57l1, Cfd,
Ciao3, Cinp, Clca2, Clhc1, Cnksr1, Col4a4, Comt, Cox10, Cox16, Cox7a1, Crispld1, Csrnp2, Cstf2t, Ctsh, Cuzd1, Cwf19l1, Cybrd1, CYP3A5, Cyth2, Dapl1, DAZ2, Dcbld1, Dctpp1, Ddah2, DEFB116,
Degs2, Dennd10, Hrh2, Dnajb11, Dnajc16, Dnajc19, Dpm3, Dppa4, Dpt, Ebp, Edaradd, Eefsec, Eepd1, Eif4ebp2, Elovl7, Emg1, Epha1, Eri1, F10, F2, Fahd1, Fam151b, Fam171a2, Fam76b, Fancb,
Fance, Farp2, Fars2, Fbp2, Fbxo6, Fbxo8, Fgfbp1, Fgl1, Foxf1, Foxr1, Fscn3, Fxyd5, Fyb2, G2e3, Gdf9, Ggn, Gkn1, Gpbar1, Gphb5, Gpx6, Gsx2, Habp2, Haus1, Hdac9, Hgfac,
Hoga1, Homer2, Hoxb3, Hoxd13, Hrh4, Hs1bp3, Htr3a, Htr6, Icam2, Igfbp6, Il17re, Il2rb, Il5, Il6ra, Inhbc, Inmt, Insrr, Isx, Itgae, Itgav, Itk, Jmjd8, Kera, Klf10, Kng1,
Krt28, Krt8, Lca5l, Ldoc1, Lect2, Lefty1, Lrp10, Lrriq4, Lyg1, Lyrm2, Lyzl1, Maml3, Matn1, Matn2, Mbl2, Mcee, Med26, Med6, Meltf, Mettl6, Mkrn1, Mmp19, MMP23B, Mpg, Mpo,
Mrgprx2, Mrgprx3-ps, Mrpl14, Ms4a2, Pip, Mst1r, Mtr, Mybpc2, Nab2, Nanp, Napepld, Ncstn, Ndc80, Ndst2, Nhlrc3, Nmt2, Nol3, Npbwr1, Nt5c, Nudt13, Nup43, Nxnl1, Obscn, Or4d5, Orc5,
Osbpl6, P2ry1, Pcif1, Pfas, Pheta2, Pkhd1, Pla2g15, Plbd1, Plec, Rbp4, Polr3f, Ppp1r14d, Prkab1, Prss23, Ptges3l, Pxk, Rab27a, Rangrf, Rbp1, Rcc1, Rcc1l, Rcn3, Reep6, Rfc4, Rfesd,
Rilpl2, Rin2, Rnf144b, Rpa3, Rpap2, Rpl3l, Rtn4rl1, Rybp, Sap30bp, Sds, Sec16b, Sectm1b, SERHL2, Serp1, Serpina10, Sh2d4b, Slamf7, Slc44a3, Smc5, Smurf2, Socs6, Spata1, Spata22, Sptlc3, Stk3,
Sult1b1, Sult1c2, Surf6, Syde1, Syde2, Syt8, Tagln2, Tbx10, Tcl1, Tdrd3, Tex101, Tiam2, Ticam1, Tlr6, Tm4sf4, Tmem181a, Tmem196, Tmem53, Tmprss11f, Top3b, Tox3, Trdn, Trib3, Trpm5, Tssk2,
Tssk3, Tssk4, Ttc22, Ttl, Twf2, Ube2w, Ubiad1, UGT1A3, Ugt2a3, Vps13c, Vps16, Vps37c, Wdr86, Wee2, Yap1, Yipf7, Zbtb10, Zbtb35, Zdhhc4, Zdhhc6, Zfp69, Zfp770, Zfpl1, ZNF362, Zscan20
